Lactose Synthesis
Mus musculus, SMPDB, Enrichment Map gene sets

Identifier: SMP0000444
Note: members projected from human orthologs

Genes (10):
- Slc2a1 (solute carrier family 2 (facilitated glucose transporter), member 1)
- B4galt1 (UDP-Gal:betaGlcNAc beta 1,4- galactosyltransferase, polypeptide 1)
- Lalba (lactalbumin, alpha)
- Ugp2 (UDP-glucose pyrophosphorylase 2)
- Slc35a2 (solute carrier family 35 (UDP-galactose transporter), member A2)
- Nme2 (NME/NM23 nucleoside diphosphate kinase 2)
- Cant1 (calcium activated nucleotidase 1)
- Cmpk1 (cytidine/uridine monophosphate kinase 1)
- Galt (galactose-1-phosphate uridyl transferase)
- G6pc1 (glucose-6-phosphatase catalytic subunit 1)
